microRNA set: RN7SL117P
Species: Homo sapiens
Database: miEAA, NPInter mature

microRNAs (7):
- hsa-miR-665
- hsa-miR-6893-3p
- hsa-miR-23b-3p
- hsa-miR-23c
- hsa-miR-370-3p
- hsa-miR-130a-3p
- hsa-miR-23a-3p
